Pathway: sulfide oxidation IV (metazoa)
Species: Homo sapiens
Database: Biocyc, Enrichment Map gene sets
Identifier: PWY-7927

Genes (3):
TST, SQOR, SUOX
